# ZNF729 (zinc finger protein 729)

Organism: Homo sapiens
Source: ChEA3, GTEx co-expression library
Content: the 300 genes whose expression follows the factor's most closely across GTEx samples

Co-expressed genes (300):
STK31, ASZ1, RNF17, TOPAZ1, TEX14, RBM46, DCAF4L2, TDRD1, TSPYL6, DAZL, SMC1B, SYCP3, LINC01206, SYCP1, DDX4, MORC1, TERB1, TDRD5, ZNF541, C5orf47, SLC25A31, MAJIN, DMRTC2, EXD1, CCDC172,
MEIOB, KCTD19, DCAF4L1, HORMAD1, HORMAD2, KDM5B, STAG3, SYCP2, WDR87, MOV10L1, C18orf63, PIWIL1, FKBP6, PIWIL2, REDIC1, WDR62, TCAM1P, RBM44, CTCFL, GGA1, PRR23A, IHO1, DMRTB1, LINC01606, ZCWPW1,
NUP188, DMRT1, MEIOC, EID3, PASD1, POM121L2, DNAH8, TDRD12, SHCBP1L, NUP210L, PRRC2A, PSMA8, TESMIN, SPATA22, ATP8B3, ZPBP2, POTEC, FAR2P1, LINC00837, CCDC158, MAGEC2, KASH5, ANKRD31, IFT122, HSF5,
PRAME, DNAJC5G, SLC25A3P1, RBMXL2, MEIOSIN, TTC21A, HSF2BP, MAGEA4, MAGEB2, SPDYA, LINC00477, ZNF723, COX6B2, LINC01019, LDHAL6B, TEX101, SAYSD1, TDRG1, FMR1NB, RAD51AP2, ATP8B5P, PRDM9, SENP1, TRIM60, KRT18P55,
LINC00661, PHF7, MAGEC1, KRABD1, DDX43, DNAAF8, TKTL2, TUBB4B, USP29, DPEP3, SCAND3, LINC01838, TAF7L, KDM4D, ADAD2, CATSPERE, GLB1L, SSX3, SPO11, ADAM2, CCDC87, TEX30, KIF24, ACTL8, PPM1G,
TBL2, DNHD1, DPY19L2P2, MAEL, CAPN11, TERB2, RBMXL3, SYNGR4, LINC00654, PPP4R3C, LINC01015, GSTM3, LINC00905, LIN28B, TFDP3, NAA11, SRRM2-AS1, REXO5, TUBA3C, FAM225A, ZNF560, LINC01609, C1orf167, DNM1P46, YBX2,
CCHCR1, BOLL, AGBL5, C9orf43, FAM228A, SYCE1, ANHX, KDM1A, HENMT1, RAB11FIP5, C2orf78, MAGEB6, LINC00930, BRD8, LEF1-AS1, ZPBP, PRR19, AURKC, CCDC157, LRWD1, MAGEB4, CATSPERG, PFN4, SLC9B1, AXDND1,
ZNF473, GDPD4, TRIM71, ACRBP, BRDT, IQUB, MROH2B, ESX1, CCDC150, DSCR8, TEX15, SPATA31D1, MRGBP, DOT1L, GPR137, MYADML, TRPC5OS, MAGEA3, FBRS, CETN3, CMTR1, CCNB3, LRRC36, SLC9C2, TUBA3D,
STKLD1, NPAP1, MEX3B, LINC01815, HDGFL1, C5orf58, RAD9B, NR6A1, LINC02367, KIF4B, EFCAB6, TDRD10, DRC10, SPINK2, TCP10L3, BAG6, ANKRD30BL, SLC6A16, LUZP4, PCSK4, ZFAND4, LDHC, SPATA8, LINC02901, SLCO6A1,
NUTM1, RGS22, MARCHF11, C1orf94, TMPRSS12, PKDREJ, ZMYND10, RPL39L, COX8C, LRRIQ3, LINC00904, RGPD3, TSGA10, TMEM225B, LINC00879, SPESP1, C16orf96, FOXR2, MAGEB1, CCDC136, LINC02475, LINC00567, LCA5L, FBXO47, FAM186B,
INCA1, PABPC3, ACR, SPATA33, CXADRP3, DDX53, C16orf95, DDX20, PAPOLB, PRPS1L1, FOXN4, CCDC42, RAD17, DEUP1, SEPTIN14, PKMYT1, DRC7, SAMD15, CATSPERT, BTG4, CCER1, PLEKHG4, DRC5, GTSF1, EFCAB5,
FBXO24, ODF2, SOX30, SHOC1, TPTE2, CUL3, C1orf56, RNF32, MYCBPAP, SYCE3, DCAF1, CHCT1, CCDC110, LINC00564, FBXW5, CATSPERD, MAGEA1, CCT6B, SPACA1, ADAM30, CFAP99, SPATA31F1, ADAM18, FAM217A, RPL10L
